endoplasmic reticulum quality control compartment
Sus scrofa, Gene Ontology annotations

A subcompartment of the endoplasmic reticulum in which proteins with improper or incorrect folding accumulate. Enzymes in this compartment direct proteins with major folding problems to translocation to the cytosol and degradation, and proteins with minor folding problems to the ER, to interact with chaperon proteins.

Identifier: GO:0044322
Synonyms: ER quality control compartment; ERQC
Parent terms: is a cellular anatomical structure; part of endoplasmic reticulum
Aspect: cellular component
Evidence codes: IBA biological aspect of ancestor; IEA electronic annotation

Genes annotated directly (1):
- SYVN1 (synoviolin 1): is active in, IBA | located in, IEA

Genes annotated directly: located in, IEA (8):
CALR, EDEM1, EDEM2, EDEM3, ERN2, HERPUD1, RHBDD1, SEL1L
